Organism: Homo sapiens
Source: Enrichr library DisGeNET
Set type: genes associated with a disease
Resource: https://www.disgenet.org

Genes (24):
MTR WDPCP CDC45 FOXP1 NKX2-5 GJA1 AVSD1 GATA6 ACE GDF1 ACVR1 TBX1 MDM4 CFC1 GATA1 TBX2 DCT PITX2 GATA4 CRELD1 HEY2 SLC19A1 IFT172 NKX2-6

Set: Atrioventricular Septal Defect
